GO term: nucleoside transmembrane transport
Species: Candidozyma auris
Database: Gene Ontology annotations
Description: The directed movement of nucleoside across a membrane.
Identifier: GO:1901642
Synonyms: nucleoside membrane transport
Parent terms: is a nucleoside transport; is a transmembrane transport
Aspect: biological process
Evidence codes: IEA electronic annotation

Genes annotated directly (2):
- B9J08_003527: acts upstream of or within, IEA
- B9J08_002954: acts upstream of or within, IEA
